Organism: Homo sapiens
Source: Harmonizome dataset DISEASES Text-mining Gene-Disease Association Evidence Scores
Set type: disease
Association: gene-disease associations from automated text-mining of biomedical literature
Measurement: association by text-mining

Genes (19):
CD79A, CD84, MMP23B, TNFRSF13B, CD27, LTA, CD19, UNG, CHD7, CD40LG, CD81, CD40, BTK, GLS2, NELFCD, MS4A2, TNF, ADA, CD4

Gene set: transient hypogammaglobulinemia
